FLUMETHASONE PIVALATE
Homo sapiens, DSigDB

Evidence: approved drug, ChEMBL activity

Targets (1):
- NFE2L2 (NFE2 like bZIP transcription factor 2): Potency 51.7 nM
